GO term: atrial cardiac muscle cell to AV node cell communication by electrical coupling
Species: Xenopus tropicalis
Database: Gene Ontology annotations
Description: The process that mediates signaling interactions between an atrial cardiomyocyte and an AV node cell by transfer of current between their adjacent cytoplasms via intercellular protein channels.
Identifier: GO:0086044
Synonyms: atrial cardiomyocyte to atrioventricular node cell communication by electrical coupling; atrial cardiomyocyte to AV node cell communication by electrical coupling
Parent terms: is a cell communication by electrical coupling involved in cardiac conduction; is a atrial cardiac muscle cell to AV node cell communication
Aspect: biological process
Evidence codes: IBA biological aspect of ancestor

Genes annotated directly (1):
- gja5 (gap junction protein alpha 5): involved in, IBA
